PC(18:3(6Z,9Z,12Z)/20:4(8Z,11Z,14Z,17Z))
Homo sapiens, Harmonizome dataset HMDB Metabolites of Enzymes

Link: http://www.hmdb.ca/metabolites/HMDB08181
Set type: metabolite
Association: protein-metabolite associations by manual literature curation
Measurement: association by literature curation

Genes (77):
ABCB4, APOA5, ARFGAP1, ATP10A, ATP10B, ATP10D, ATP11A, ATP11B, ATP11C, ATP8A1, ATP8A2, ATP8B1, ATP8B2, ATP8B3, ATP8B4, ATP9A, BDH1, CEPT1, CHKA, CHPT1, CLC, LCAT, LPCAT1, LPCAT2, LPCAT3,
LRAT, LYPLA1, LYPLA2, MOGAT2, PCTP, PCYT1A, PCYT1B, PEBP1, PEBP4, PEMT, PITPNA, PITPNB, PITPNM1, PITPNM2, PITPNM3, PLA2G10, PLA2G12A, PLA2G12B, PLA2G15, PLA2G1B, PLA2G2A, PLA2G2C, PLA2G2D, PLA2G2E, PLA2G2F,
PLA2G3, PLA2G4A, PLA2G4B, PLA2G4C, PLA2G4D, PLA2G4E, PLA2G4F, PLA2G5, PLA2G6, PLB1, PLCD3, PLD1, PLD2, PLD3, PLD4, PLD6, PLSCR1, PLSCR2, PLSCR3, PLSCR4, PLSCR5, PLTP, PNPLA6, PTDSS1, SCGB1A1,
SGMS1, SGMS2
